alpha-tubulin binding
Mus musculus, Gene Ontology annotations

Binding to the microtubule constituent protein alpha-tubulin.

Identifier: GO:0043014
Synonyms: alpha tubulin binding
Parent terms: is a tubulin binding
Aspect: molecular function
Evidence codes: IBA biological aspect of ancestor; IDA direct assay; IEA electronic annotation; IPI physical interaction; ISO sequence orthology; ISS sequence or structural similarity

Genes annotated directly (24):
- Ndel1 (nudE neurodevelopment protein 1 like 1): enables, IDA PMID:18331715
- Dysf (dysferlin): enables, IDA PMID:20405035; IPI with Tuba1b (has input Tuba1b) PMID:20405035; IPI with Tuba4a (has input Tuba4a) PMID:20405035
- Efhc1 (EF-hand domain (C-terminal) containing 1): enables, ISS; IBA; ISO
- Ofd1 (OFD1, centriole and centriolar satellite protein): enables, IDA PMID:20230748
- Racgap1 (Rac GTPase-activating protein 1): enables, ISS; IEA; ISO
- Ncald (neurocalcin delta): enables, ISO; IEA
- Wipf3 (WAS/WASL interacting protein family, member 3): enables, IEA
- Trpv4 (transient receptor potential cation channel, subfamily V, member 4): enables, ISO; IEA
- Slc6a2 (solute carrier family 6 (neurotransmitter transporter, noradrenalin), member 2): enables, ISO; IEA
- Trim36 (tripartite motif-containing 36): enables, IDA PMID:19232519
- Arl4c (ADP-ribosylation factor-like 4C): enables, ISS; IEA; ISO
- Cav3 (caveolin 3): enables, IDA PMID:14517320
- Tbcel (tubulin folding cofactor E-like): enables, IBA
- Dip2b (disco interacting protein 2 homolog B): enables, IDA PMID:32153366
- Fyn (Fyn proto-oncogene, Src family tyrosine kinase): enables, IDA (occurs in oligodendrocyte; occurs in membrane raft; occurs in extrinsic component of plasma membrane) PMID:11826099
- Fam110c (family with sequence similarity 110, member C): enables, ISS; IBA; ISO
- Tbcb (tubulin folding cofactor B): enables, IEA
- Dnal1 (dynein, axonemal, light chain 1): enables, IBA; IEA; ISO
- Washc1 (WASH complex subunit 1): enables, IEA; ISS; ISO
- Enkd1 (enkurin domain containing 1): enables, ISS; IEA; ISO
- Trappc14 (trafficking protein particle complex 14): enables, IEA; ISS; IBA; ISO
- Hsph1 (heat shock 105kDa/110kDa protein 1): enables, IDA PMID:12749852
- Tbce (tubulin-specific chaperone E): enables, IBA
- Spmip6 (sperm microtubule inner protein 6): enables, IDA PMID:18163442

Genes annotated directly: enables, IEA; ISO (8):
- Arl8b (ADP-ribosylation factor-like 8B)
- Bbs4 (Bardet-Biedl syndrome 4)
- Fnta (farnesyltransferase, CAAX box, alpha)
- Hdac6 (histone deacetylase 6)
- Ino80 (INO80 complex subunit)
- Pacrg (PARK2 co-regulated)
- Setd2 (SET domain containing 2)
- Taok1 (TAO kinase 1)

Genes annotated directly: enables, ISO (10):
B4galt1, Bex6, Dlec1, Dnai7, Gja1, Gnas, Ppargc1a, Snca, Sncb, Sncg

Genes annotated directly: enables, ISS; ISO (4):
- Bex4 (brain expressed X-linked 4)
- Eml4 (echinoderm microtubule associated protein like 4)
- Spast (spastin)
- Ttll7 (tubulin tyrosine ligase-like family, member 7)
